# dipeptide transmembrane transporter activity

Organism: Homo sapiens
Source: Gene Ontology annotations
Aspect: molecular function
Evidence codes: IBA biological aspect of ancestor; IDA direct assay; IEA electronic annotation; ISS sequence or structural similarity

Enables the transfer of a dipeptide from one side of a membrane to the other. A dipeptide is a combination of two amino acids linked together by a peptide (-CO-NH-) bond.

Genes annotated directly (4):
- SLC15A1 (solute carrier family 15 member 1): enables, IDA PMID:18367661; IDA PMID:19685173; IDA PMID:8914574; IDA PMID:9835627; 3 more
- SLC15A2 (solute carrier family 15 member 2): enables, IDA PMID:18367661; IDA PMID:18762712; IDA PMID:31073693; IDA (occurs in plasma membrane; occurs in kidney) PMID:7756356; 2 more
- SLC15A3 (solute carrier family 15 member 3): enables, IDA PMID:31073693; IBA
- SLC15A4 (solute carrier family 15 member 4): enables, IDA PMID:29224352; IDA PMID:31073693; IBA

Further genes annotated to more specific terms (1):
MFSD1

Identifier: GO:0071916
Parent terms: is a oligopeptide transmembrane transporter activity
Child terms with annotated genes: dipeptide uniporter activity (1)
